Intellectual disability-early-onset cataract-microcephaly syndrome
Homo sapiens, Orphanet rare diseases and associated genes

A rare multiple congenital anomalies/dysmorphic syndrome characterized by severe intellectual disability, global developmental delay with no speech (some patients may have limited speech), inability or difficulty to walk, microcephaly, and early-onset cataract. Additional clinical features may include hypotonia, spasticity, endocrine/metabolic diseases and immunodeficiency with lymphopenia.

Identifier: ORPHA:633035
Parent terms: is a Syndrome with microcephaly as a major feature; is a Multiple congenital anomalies/dysmorphic syndrome-intellectual disability; is a Genetic multiple congenital anomalies/dysmorphic syndrome-intellectual disability; is a Syndromic cataract

Associated genes (1):
- COPB1 (coat protein complex I subunit beta 1): disease-causing germline mutation(s), PMID:33632302
